Organism: Canis lupus familiaris
Source: Gene Ontology annotations
Aspect: biological process
Evidence codes: IEA electronic annotation

Genes annotated directly (1):
- CYP26B1 (cytochrome P450 family 26 subfamily B member 1): involved in, IEA

GO term: positive regulation of tongue muscle cell differentiation
Any process that activates or increases the frequency, rate or extent of tongue muscle cell differentiation.
Identifier: GO:2001037
Parent terms: is a positive regulation of skeletal muscle fiber differentiation; is a regulation of tongue muscle cell differentiation
Regulates: positively regulates tongue muscle cell differentiation
